wobble position ribose methylation
Candida albicans SC5314, Gene Ontology annotations

The process in which the ribose base of the nucleotide at position 34 in the anticodon of a tRNA is post-transcriptionally methylated at the 2'O position.

Identifier: GO:0002130
Parent terms: is a tRNA nucleoside ribose methylation
Aspect: biological process
Evidence codes: IBA biological aspect of ancestor

Genes annotated directly (1):
- CAALFM_C307400WA (tRNA methyltransferase): involved in, IBA
